Organism: Homo sapiens
Source: miEAA, miRPathDB GO Cellular component mature

microRNAs (1):
- hsa-miR-4743-5p

microRNA set: SMN-Sm protein complex
